# BLADDER

Organism: Homo sapiens
Source: Enrichr library TISSUES Curated 2025
Set type: genes or proteins expressed in a tissue or cell type
Resource: https://tissues.jensenlab.org/Search

Genes (243):
AASDHPPT, ACOT4, ACTR6, AGA, AGK, AKR1B1, AKR1B10, AKR1C2, AKR1C3, ALDH1L1, ALG13, ALKBH6, ANO10, ANXA2, APOO, ARF4, ARHGAP21, ATF4, ATP1A4, ATP5F1C, B3GNT2, BCL2L15, BLCAP, CA2, CALM1,
CALM2, CALM3, CCDC90B, CCKAR, CCL2, CCNH, CDC73, CDK7, CELA3B, CENPK, CENPL, CEP57L1, CETN2, CFH, CHMP5, CLDN1, CLEC1B, CLEC7A, CLIC3, CLN6, COMMD10, COPZ1, CRTC2, CSRP1, CTRC,
CUZD1, DAPK3, DAPP1, DDX51, DEPDC4, DGUOK, DNAJA3, DPM1, DPY30, DRC8, DTD1, DUT, DYNC2LI1, EEF1E1, EIF4E2, ELF3, ELF5, ELMO1, EMC2, EMSY, ERCC6, ERCC8, ETV6, FABP4, FASN,
FBP1, FCHO2, FDFT1, FGL1, FRK, FRYL, FTL, FXYD3, GCA, GGCT, GHITM, GJB3, GLRX, GLRX3, GMFB, GMNN, GNS, GPATCH1, GPR87, GPX2, GSTP1, HACD3, HADHB, HECTD1, HECTD4,
HOGA1, HSD17B11, HSD17B7, HSH2D, HUS1, IDI1, IL18, IMPA1, ING3, KANSL1, KCNH8, KRABD5, KRR1, KRT23, LIN9, LIPT1, LXN, LYPD3, LYRM2, MAP2K6, MARK3, MBD5, MBIP, MED7, MLF1,
MLH1, MOB4, MON1B, MPHOSPH6, MPV17L, MRPL48, MUC5B, NDUFB5, NDUFS4, NFYB, NIPBL, NME5, NME7, NRF1, NSA2, NUP42, NUP62, OLA1, OSTC, P2RX1, P3H4, PARVG, PDCD10, PDGFRL, PIN4,
PLA2G1B, PLAAT4, PLEKHG3, PMS1, PNPT1, POLD4, POLR1F, POPDC2, PPM1B, PPP6C, PRDX1, PRDX3, PSCA, PSMA3, PSMA4, PSMA7, PSMB7, PSMC6, PTGES3, PTK6, PUS7, RALGAPA2, RBM41, RDH11, RFK,
RGS2, RNF13, RNF135, RSL24D1, RSRC1, S100A11, SDCBP, SDR42E1, SECTM1, SELENOT, SERPINA3, SESTD1, SH3YL1, SLC17A4, SLC35G1, SLC37A4, SLC39A1, SLC7A1, SNAPC5, SNRPA1, SNU13, SORBS2, SP100, SPG11, SPTLC3,
SRD5A1, SSX4, SSX4B, STK32A, SYNCRIP, SZT2, TBC1D16, TBC1D31, TCIM, TGDS, THYN1, TIMM17A, TIMM8A, TLE2, TMCC1, TMEM138, TMEM14A, TMEM14B, TMEM183A, TMEM87A, TNFAIP8, U2SURP, UBD, UBE2V2, UBE2W,
UFC1, UPK1B, UPK2, UPK3A, UQCR10, UQCRB, UTP11, VAMP3, VAMP4, VEGFC, VTA1, WAC, WSCD2, ZMYM5, ZNF410, ZNF566, ZNF670, ZNF7
